Organism: Rattus norvegicus
Source: Alliance of Genome Resources disease annotations
Evidence codes: IEA electronic annotation

Associated genes (1):
- Lipa (lipase A, lysosomal acid type): implicated via orthology, IEA based on LIPA (Hsa), Lipa (Mmu)

Disease: Wolman disease
A lysosomal acid lipase deficiency characterized by infantile onset of rapidly progressive accumulation of cholesteryl esters and triglycerides throughout the body, resulting in hepatosplenomegaly, severe malnutrition, jaundice, vomiting, diarrhea, steatorrhea. Death usually occurs within the first year of life.
Identifier: DOID:14497
Synonyms: acid cholesteryl ester hydrolase deficiency, Wolman type; acid esterase deficiency; acid lipase deficiency; acute infantile lysosomal acid lipase deficiency; complete cholesterol ester hydrolase deficiency; complete lysosomal acid lipase deficiency
Parent terms: is a lysosomal acid lipase deficiency; is a Infant, Newborn, Diseases
